# somite specification

Organism: Bos taurus
Source: Gene Ontology annotations
Aspect: biological process
Evidence codes: IEA electronic annotation

The process in which individual somites establish identity during embryogenesis.

Genes annotated directly (1):
- COBL (cordon-bleu WH2 repeat protein): involved in, IEA

Identifier: GO:0001757
Parent terms: is a segment specification; is a embryonic pattern specification; part of somitogenesis
